# MP_INCREASED_CD4_POSITIVE_ALPHA_BETA_MEMORY_T_CELL_NUMBER

Organism: Mus musculus
Source: MSigDB 2026.2.Mm, Mammalian Phenotype Ontology

increased number of CD4-positive, alpha-beta long-lived T cells with the phenotype CD45RO-positive and CD127-positive, or also described as being CD25-negative, CD44-high, and CD122- high

Members (59):
- Arhgef1 (Rho guanine nucleotide exchange factor 1)
- Arpc1b (actin related protein 2/3 complex, subunit 1B)
- Atm (ataxia telangiectasia mutated)
- Bach2 (BTB and CNC homology, basic leucine zipper transcription factor 2)
- Bcl3 (B cell leukemia/lymphoma 3)
- Casp8 (caspase 8)
- Cog6 (component of oligomeric golgi complex 6)
- Ctla4 (cytotoxic T-lymphocyte-associated protein 4)
- Ctsl (cathepsin L)
- Cxcr2 (C-X-C motif chemokine receptor 2)
- Dck (deoxycytidine kinase)
- Dclre1c (DNA cross-link repair 1C)
- Diaph1 (diaphanous related formin 1)
- Dicer1 (dicer 1, ribonuclease type III)
- Dock2 (dedicator of cyto-kinesis 2)
- Dock8 (dedicator of cytokinesis 8)
- Dph6 (diphthamine biosynthesis 6)
- Fas (Fas cell surface death receptor)
- Fbxo7 (F-box protein 7)
- Hbs1l (Hbs1-like (S. cerevisiae))
- Ikzf1 (IKAROS family zinc finger 1)
- Il2rb (interleukin 2 receptor, beta chain)
- Inpp5d (inositol polyphosphate-5-phosphatase D)
- Itgb2 (integrin beta 2)
- Itk (IL2 inducible T cell kinase)
- Jak3 (Janus kinase 3)
- Lair1 (leukocyte-associated Ig-like receptor 1)
- Lepr (leptin receptor)
- Lig4 (ligase IV, DNA, ATP-dependent)
- Lmbr1l (limb region 1 like)
- Ncf2 (neutrophil cytosolic factor 2)
- Nckap1l (NCK associated protein 1 like)
- Pi4ka (phosphatidylinositol 4-kinase alpha)
- Pnp (purine-nucleoside phosphorylase)
- Ppp3cb (protein phosphatase 3, catalytic subunit, beta isoform)
- Prkdc (protein kinase, DNA activated, catalytic polypeptide)
- Ptpn22 (protein tyrosine phosphatase, non-receptor type 22 (lymphoid))
- Ptpn6 (protein tyrosine phosphatase, non-receptor type 6)
- Ptprc (protein tyrosine phosphatase receptor type C)
- Rac2 (Rac family small GTPase 2)
- Rasgrp1 (RAS guanyl releasing protein 1)
- Rel (Rel proto-oncogene, NFKB subunit)
- Rorc (RAR-related orphan receptor gamma)
- Sh2b3 (SH2B adaptor protein 3)
- Stat1 (signal transducer and activator of transcription 1)
- Stk4 (serine/threonine kinase 4)
- Syk (spleen tyrosine kinase)
- Tcf12 (transcription factor 12)
- Tg (thyroglobulin)
- Themis (thymocyte selection associated)
- Tlr7 (toll-like receptor 7)
- Tnf (tumor necrosis factor)
- Tnfrsf9 (tumor necrosis factor receptor superfamily, member 9)
- Trp53bp1 (transformation related protein 53 binding protein 1)
- Unc93b1 (unc-93 homolog B1, TLR signaling regulator)
- Vav1 (vav guanine nucleotide exchange factor 1)
- Xrcc5 (X-ray repair complementing 5)
- Zap70 (zeta-chain (TCR) associated protein kinase)
- Zc3h12c (zinc finger CCCH type containing 12C)

Exact source: MP:0010835
